Organism: Homo sapiens
Source: Enrichr library Rummagene transcription factors
Set type: gene sets mined from supplementary tables of open-access papers
Resource: https://rummagene.com/

Genes (38):
ANKRD33, ARAP1, ATP5MK, ATP6V1E1, CLIC1, CLPTM1L, DGCR2, DLX2, DNAJC22, EN2, FPGT-TNNI3K, FYB1, GRN, IFT57, IGF1, KDSR, LILRA1, LILRA2, LILRA3, LILRA4, LILRA6, LILRB1, LILRB2, LILRB5, MPP1,
NFATC2, OR10J1, OR5B3, PTGER1, RAPGEFL1, REX1BD, RPS19BP1, SGK1, SNUPN, SPRY1, TAFA4, TNNI3K, TNPO3

Gene list: PMC10243915-uxad037 Suppl Supplementary Table s1a.pdf-115-ZNF776 ZNF776
Study: PMC10243915
